microRNA set: Dorso-ventral axis formation
Species: Homo sapiens
Database: miEAA, miRPathDB KEGG mature

microRNAs (32):
- hsa-miR-3157-5p
- hsa-miR-34c-5p
- hsa-miR-181a-5p
- hsa-miR-1-3p
- hsa-miR-326
- hsa-miR-9-3p
- hsa-miR-30a-3p
- hsa-miR-27a-3p
- hsa-miR-27b-3p
- hsa-miR-23b-3p
- hsa-miR-196b-5p
- hsa-miR-181c-5p
- hsa-miR-30e-3p
- hsa-miR-200b-3p
- hsa-miR-550a-3p
- hsa-miR-5003-5p
- hsa-miR-433-3p
- hsa-miR-494-3p
- hsa-miR-101-3p
- hsa-miR-200c-3p
- hsa-miR-543
- hsa-miR-483-5p
- hsa-miR-4643
- hsa-miR-199a-5p
- hsa-miR-206
- hsa-miR-152-3p
- hsa-miR-542-5p
- hsa-miR-199a-3p
- hsa-miR-30d-3p
- hsa-miR-34a-5p
- hsa-miR-4691-3p
- hsa-miR-146a-5p
